Gene set: MP_ABNORMAL_NEUTROPHIL_DIFFERENTIATION
Species: Mus musculus
Database: MSigDB 2026.2.Mm, Mammalian Phenotype Ontology
Description: atypical production of or inability to produce the granular leukocytes that have a three- to five-lobed nucleus and a cytoplasm that contains inconspicuous granules stainable by neutral dyes
Exact source: MP:0002415

Members (10):
Cebpe, Csf3r, Git2, Kmt2e, Lbr, Mecom, Mir223, Plscr1, Rnase2a, Spi1
